SELPLG
Homo sapiens, miEAA, miRTarBase mature

microRNAs (22):
hsa-miR-1247-3p hsa-miR-5189-5p hsa-miR-378g hsa-miR-612 hsa-miR-3187-5p hsa-miR-335-5p hsa-miR-6877-5p hsa-miR-1470 hsa-miR-4314 hsa-miR-4284 hsa-miR-1268b hsa-miR-4667-3p hsa-miR-6821-5p hsa-miR-6781-5p hsa-miR-4486 hsa-miR-6787-3p hsa-miR-24-3p hsa-miR-342-3p hsa-miR-1285-3p hsa-miR-6860 hsa-miR-1268a hsa-miR-4695-3p
